Set: pharyngeal ectoderm
Species: Danio rerio
Database: FishEnrichr library Phenotype GeneRIF
Set type: genes linked to the term through PubMed papers that mention both

Genes (17):
- fgf20a (fibroblast growth factor 20a)
- shha (sonic hedgehog signaling molecule a)
- fgf3 (fibroblast growth factor 3)
- edn1 (endothelin 1)
- 192346
- wnt9a (wingless-type MMTV integration site family, member 9A)
- vgll2a (vestigial-like family member 2a)
- foxi1 (forkhead box i1)
- fgfr1a (fibroblast growth factor receptor 1a)
- agr2 (anterior gradient 2)
- fgf24 (fibroblast growth factor 24)
- wnt4 (wingless-type MMTV integration site family, member 4)
- wnt9b (wingless-type MMTV integration site family, member 9B)
- fgf20b (fibroblast growth factor 20b)
- ednraa (endothelin receptor type Aa)
- fgfrl1b (fibroblast growth factor receptor like 1b)
- fgfrl1a (fibroblast growth factor receptor like 1a)
